Organism: Homo sapiens
Source: Enrichr library Epigenomics Roadmap HM ChIP-seq
Set type: genes marked by a histone modification in a cell type, from ChIP-seq
Resource: http://www.roadmapepigenomics.org/

Genes (82):
- ABCF3 (ATP binding cassette subfamily F member 3)
- ACACB (acetyl-CoA carboxylase beta)
- AGER (advanced glycosylation end-product specific receptor)
- B4GALT2 (beta-1,4-galactosyltransferase 2)
- CCDC125 (coiled-coil domain containing 125)
- CCDC17 (coiled-coil domain containing 17)
- CDC26 (cell division cycle 26)
- CHML (CHM like Rab escort protein)
- DENND2A (DENN domain containing 2A)
- DYRK1B (dual specificity tyrosine phosphorylation regulated kinase 1B)
- ECT2 (epithelial cell transforming 2)
- GVINP1 (GTPase, very large interferon inducible pseudogene 1)
- JMJD7-PLA2G4B (JMJD7-PLA2G4B readthrough)
- JTB (jumping translocation breakpoint)
- KDM6B (lysine demethylase 6B)
- LRFN1 (leucine rich repeat and fibronectin type III domain containing 1)
- MATN1 (matrilin 1)
- MDP1 (magnesium dependent phosphatase 1)
- MGAT2 (alpha-1,6-mannosyl-glycoprotein 2-beta-N-acetylglucosaminyltransferase)
- MIR1197 (microRNA 1197)
- MIR135A1 (microRNA 135a-1)
- MIR186 (microRNA 186)
- MIR23A (microRNA 23a)
- MIR24-2 (microRNA 24-2)
- MIR26B (microRNA 26b)
- MIR27A (microRNA 27a)
- MIR302A (microRNA 302a)
- MIR302B (microRNA 302b)
- MIR302C (microRNA 302c)
- MIR302D (microRNA 302d)
- MIR3064 (microRNA 3064)
- MIR30B (microRNA 30b)
- MIR30C1 (microRNA 30c-1)
- MIR323A (microRNA 323a)
- MIR367 (microRNA 367)
- MIR380 (microRNA 380)
- MIR452 (microRNA 452)
- MIR671 (microRNA 671)
- MIR711 (microRNA 711)
- MIR874 (microRNA 874)
- MRPL50 (mitochondrial ribosomal protein L50)
- NFYC (nuclear transcription factor Y subunit gamma)
- OMP (olfactory marker protein)
- PCDHGC5 (protocadherin gamma subfamily C, 5)
- PIK3C2B (phosphatidylinositol-4-phosphate 3-kinase catalytic subunit type 2 beta)
- PLA2G4B (phospholipase A2 group IVB)
- PRB1 (proline rich protein BstNI subfamily 1)
- PRB2 (proline rich protein BstNI subfamily 2)
- PRB3 (proline rich protein BstNI subfamily 3)
- PRB4 (proline rich protein BstNI subfamily 4)
- PRH1 (proline rich protein HaeIII subfamily 1)
- PRH2 (proline rich protein HaeIII subfamily 2)
- PRPF4 (pre-mRNA splicing tri-snRNP complex factor PRPF4)
- PRPH2 (peripherin 2)
- PRSS53 (serine protease 53)
- R3HDM2 (R3H domain containing 2)
- RPL36A (ribosomal protein L36a)
- RPL36AL (ribosomal protein L36a like)
- SF3B4 (splicing factor 3b subunit 4)
- SIPA1L2 (signal induced proliferation associated 1 like 2)
- SLC45A1 (solute carrier family 45 member 1)
- SNORA64 (small nucleolar RNA, H/ACA box 64)
- SNORD32A (small nucleolar RNA, C/D box 32A)
- SNORD33 (small nucleolar RNA, C/D box 33)
- SNORD34 (small nucleolar RNA, C/D box 34)
- SYCE1L (synaptonemal complex central element protein 1 like)
- TAS2R4 (taste 2 receptor member 4)
- TSSK4 (testis specific serine kinase 4)
- TSTD1 (thiosulfate sulfurtransferase like domain containing 1)
- UTRN (utrophin)
- ZNF117 (zinc finger protein 117)
- ZNF189 (zinc finger protein 189)
- ZNF490 (zinc finger protein 490)
- ZNF595 (zinc finger protein 595)
- ZNF708 (zinc finger protein 708)
- ZNF716 (zinc finger protein 716)
- ZNF718 (zinc finger protein 718)
- ZNF726 (zinc finger protein 726)
- ZNF728 (zinc finger protein 728)
- ZNF732 (zinc finger protein 732)
- ZNF90 (zinc finger protein 90)
- ZNHIT2 (zinc finger HIT-type containing 2)

Gene set: H3K36me3 Duodenum Smooth Muscle
